Organism: Bos taurus
Source: Gene Ontology annotations
Aspect: biological process
Evidence codes: ISS sequence or structural similarity

Genes annotated directly (1):
- FABP4 (fatty acid binding protein 4, adipocyte): involved in, ISS

Further genes annotated to more specific terms (15):
ADAM17, ADAMTS3, CSF2, FOSL2, FURIN, HIF1A, IL12A, IL12B, IL1B, IL6, IL6R, ITGB6, JUN, LTBP1, TNF

GO term: cytokine production
The appearance of a cytokine due to biosynthesis or secretion following a cellular stimulus, resulting in an increase in its intracellular or extracellular levels.
Identifier: GO:0001816
Parent terms: is a gene expression; is a multicellular organismal process
Child terms with annotated genes: vascular endothelial growth factor production (6); type I interferon production (1); type II interferon production (2); transforming growth factor beta production (4); cytokine precursor processing (2)
